Organism: Homo sapiens
Source: GeneSigDB
Tissue: Breast
Study organism: Human
Platform: affy_U133Plus2
Source paper: PMID 16467094, Table31

Genes (10):
- ZNF135 (zinc finger protein 135)
- TOP1 (DNA topoisomerase I)
- PGRMC1 (progesterone receptor membrane component 1)
- RHOBTB3 (Rho related BTB domain containing 3)
- JPT1 (Jupiter microtubule associated homolog 1)
- CAMTA1 (calmodulin binding transcription activator 1)
- TRGV9 (T cell receptor gamma variable 9)
- ERO1A (endoplasmic reticulum oxidoreductase 1 alpha)
- CDC34 (cell division cycle 34, ubiquitin conjugating enzyme)
- CST7 (cystatin F)

Signature: Breast_Dressman06_18genes
Table 3. Genes that characterize the phenotype of tumor hypoxia NOTE: Genes are listed in order of their data-based posterior probabilities of inclusion in the regression models. The image in Fig. 2 is based on the metagene (first principal component or singular factor) of mean-corrected expression of the genes listed in the table.
